# post-transcriptional tethering of RNA polymerase II gene DNA at nuclear periphery

Organism: Saccharomyces cerevisiae S288C
Source: Gene Ontology annotations
Aspect: biological process
Evidence codes: IBA biological aspect of ancestor; IMP mutant phenotype

The chromosome organization process in which the DNA sequence containing a gene transcribed by RNA polymerase II is maintained in a specific location at the nuclear periphery even after transcription has been repressed.

Genes annotated directly (18):
- GLE2 (RNA export factor GLE2): involved in, IMP PMID:20932479
- LRP1 (Lrp1p): involved in, IMP PMID:18614049
- MLP2 (Mlp2p): involved in, IMP PMID:20932479
- NUP100 (FG-nucleoporin NUP100): involved in, IMP PMID:20932479; IBA
- NUP116 (FG-nucleoporin NUP116): involved in, IBA
- NUP120 (Nup120p): involved in, IMP PMID:20932479; IBA
- NUP133 (Nup133p): involved in, IMP PMID:20932479
- NUP145 (nucleocytoplasmic transporter NUP145): involved in, IMP PMID:20932479; IBA
- NUP157 (Nup157p): involved in, IMP PMID:20932479
- NUP2 (nucleoporin NUP2): involved in, IMP PMID:20932479
- NUP42 (FG-nucleoporin NUP42): involved in, IMP PMID:20932479
- NUP49 (FG-nucleoporin NUP49): involved in, IBA
- NUP60 (FG-nucleoporin NUP60): involved in, IMP PMID:20932479
- NUP84 (Nup84p): involved in, IMP PMID:20932479; IBA
- RRP6 (exosome nuclease subunit RRP6): involved in, IMP PMID:18614049
- SAC3 (Sac3p): involved in, IMP PMID:18003937
- SUS1 (Sus1p): involved in, IMP PMID:18003937
- THP1 (Thp1p): involved in, IMP PMID:18003937; IBA

Identifier: GO:0000973
Synonyms: posttranscriptional tethering of RNA polymerase II gene DNA at nuclear periphery
Parent terms: is a transcription-dependent tethering of RNA polymerase II gene DNA at nuclear periphery
